GO term: dendrite development
Species: Caenorhabditis elegans
Database: Gene Ontology annotations
Description: The process whose specific outcome is the progression of the dendrite over time, from its formation to the mature structure.
Identifier: GO:0016358
Parent terms: is a neuron projection development; is a anatomical structure development
Child terms with annotated genes: dendrite development by retrograde extension (3); dendrite morphogenesis (7)
Aspect: biological process
Evidence codes: IBA biological aspect of ancestor; IGI genetic interaction; IMP mutant phenotype

Genes annotated directly (5):
- unc-70 (Spectrin beta chain): involved in, IMP PMID:10811831
- nphp-4 (uncharacterized protein): involved in, IGI with tmem-107 PMID:26595381
- fkh-2 (Forkhead box protein fkh-2): involved in, IMP PMID:17510633
- zag-1 (Zinc finger E-box-binding homeobox protein zag-1): involved in, IMP (occurs in touch receptor neuron) PMID:30291162
- tmem-107 (Transmembrane protein 107): involved in, IGI with nphp-4 PMID:26595381

Genes annotated directly: involved in, IBA (4):
- maph-1.3 (Microtubule-associated protein futsch)
- unc-6 (Netrin unc-6)
- maph-1.1 (Microtubule-associated protein homolog maph-1.1)
- maph-1.2 (Microtubule-associated protein futsch)

Further genes annotated to more specific terms (9):
unc-40, F54F2.7, kpc-1, mnr-1, catp-8, grdn-1, dma-1, dyf-7, dex-1
